Organism: Canis lupus familiaris
Source: Gene Ontology annotations
Aspect: cellular component
Evidence codes: IBA biological aspect of ancestor; IEA electronic annotation

Genes annotated directly (1):
- PPP3CA (protein phosphatase 3 catalytic subunit alpha): part of, IBA; IEA

GO term: calcineurin complex
A heterodimeric calcium ion and calmodulin dependent protein phosphatase composed of catalytic and regulatory subunits; the regulatory subunit is very similar in sequence to calmodulin.
Identifier: GO:0005955
Synonyms: protein phosphatase type 2B complex
Parent terms: is a protein serine/threonine phosphatase complex; is a intracellular protein-containing complex
